Organism: Rattus norvegicus
Source: miEAA, miRWalk GO mature

microRNAs (1):
- rno-miR-494-3p

microRNA set: GO0033017 sarcoplasmic reticulum membrane
